neutrophil migration (GO:1990266)
Danio rerio, FishEnrichr library GO Biological Process GeneRIF

Set type: genes linked to the term through PubMed papers that mention both

Genes (9):
- cxcl8b.1 (C-X-C motif chemokine ligand 8b, tandem duplicate 1)
- cxcr2 (C-X-C motif chemokine receptor 2)
- dre-mir-722 (microRNA 722)
- gnb1a (G protein subunit beta 1a)
- nr4a2b (nuclear receptor subfamily 4, group A, member 2b)
- nr4a3 (nuclear receptor subfamily 4, group A, member 3)
- per1b (period circadian clock 1b)
- per2 (period circadian clock 2)
- rac2 (Rac family small GTPase 2)
